proteolysis
Macaca mulatta, Gene Ontology annotations

The hydrolysis of proteins into smaller polypeptides and/or amino acids by cleavage of their peptide bonds.

Identifier: GO:0006508
Synonyms: peptidolysis
Parent terms: is a protein metabolic process
Child terms with annotated genes: protein processing (162); membrane protein proteolysis (33); self proteolysis (7)
Aspect: biological process
Evidence codes: IBA biological aspect of ancestor; IEA electronic annotation; ISS sequence or structural similarity

Genes annotated directly (4):
- CTSH (cathepsin H): involved in, IEA; ISS
- HPN (hepsin): involved in, IEA; ISS
- MME (membrane metalloendopeptidase): involved in, IEA; ISS
- TBL1Y (transducin beta like 1 Y-linked): involved in, ISS

Genes annotated directly: involved in, IEA; IBA (42):
- ADAMTS13 (ADAM metallopeptidase with thrombospondin type 1 motif 13)
- CAPN7 (calpain 7)
- DNPEP (aspartyl aminopeptidase)
- ADAMTS14 (ADAM metallopeptidase with thrombospondin type 1 motif 14)
- ADAMTS3 (ADAM metallopeptidase with thrombospondin type 1 motif 3)
- LOC722420 (putative serine protease 29)
- ADAM22 (ADAM metallopeptidase domain 22)
- DPP8 (dipeptidyl peptidase 8)
- PEPD (peptidase D)
- CAPN1 (calpain 1)
- CAPN2 (calpain 2)
- NRIP3 (nuclear receptor interacting protein 3)
- ADAM28 (ADAM metallopeptidase domain 28)
- CPA1 (carboxypeptidase A1)
- LOC114677048 (trypsin-2-like)
- LOC694706 (pepsin A-2/A-3)
- ADAMTS1 (ADAM metallopeptidase with thrombospondin type 1 motif 1)
- DPP4 (dipeptidyl peptidase 4)
- F10 (coagulation factor X)
- ADAM11 (ADAM metallopeptidase domain 11)
- CPA3 (carboxypeptidase A3)
- CAPN5 (calpain 5)
- CAPN12 (calpain 12)
- CAPN3 (calpain 3)
- NPEPPS (aminopeptidase puromycin sensitive)
- ADAMTS16 (ADAM metallopeptidase with thrombospondin type 1 motif 16)
- ADAMTS7 (ADAM metallopeptidase with thrombospondin type 1 motif 7)
- ADAM23 (ADAM metallopeptidase domain 23)
- NRDC (nardilysin convertase)
- HTRA3 (HtrA serine peptidase 3)
- HTRA1 (HtrA serine peptidase 1)
- PRSS48 (serine protease 48)
- ERAP1 (endoplasmic reticulum aminopeptidase 1)
- CPA6 (carboxypeptidase A6)
- HTRA2 (HtrA serine peptidase 2)
- ADAM15 (ADAM metallopeptidase domain 15)
- ADAMTS10 (ADAM metallopeptidase with thrombospondin type 1 motif 10)
- ADAM2 (ADAM metallopeptidase domain 2)
- CTSD (cathepsin D)
- DPP9 (dipeptidyl peptidase 9)
- ADAMTS18 (ADAM metallopeptidase with thrombospondin type 1 motif 18)
- UFSP2 (UFM1 specific peptidase 2)

Genes annotated directly: involved in, IEA (289):
A0A1D5R1S8, A0A5F7ZVW8, ACE, ACE2, ACR, ADAM10, ADAM17, ADAM19, ADAM9, ADGB, AEBP1, AFG3L2, AGBL1, AGBL2, AGBL3, AGBL5, AGTPBP1, AMZ1, AMZ2, ANPEP, APEH, APH1A, APH1B, ASPRV1, ASTL,
ATG4A, ATG4B, ATG4C, ATG4D, AZU1, BACE1, BACE2, BEND5, BLMH, BMP1, C1R, C1RL, C1S, C2, CAPN11, CAPN6, CARD16, CARD18, CASP10, CASP12, CASP14, CASP16, CASP2, CASP4, CASP5,
CASP6, CASP7, CASP8, CASP9, CFB, CFD, CFH, CFI, CFLAR, CIROP, CLPP, CMA1, COLEC10, CORIN, CORO7, CPB2, CPD, CPE, CPM, CPN1, CPVL, CPXM1, CPXM2, CPZ, CTRL,
CTSA, CTSB, CTSC, CTSF, CTSG, CTSK, CTSL, CTSO, CTSS, CTSV, CTSW, CTSZ, DCAF7, DHH, DPEP1, DPEP2, DPEP3, DPP10, DPP3, DPP6, DPP7, ECE1, ECE2, ECEL1, ENDOU,
ENPEP, ESPL1, F11, F12, F2, F6W9V1, F7, F9, FAM111A, FCN3, FOLH1, FURIN, GZMA, GZMB, GZMK, HGF, HGFAC, HP, IHH, IMMP1L, IMMP2L, KEL, KLK1, KLK10, KLK11,
KLK12, KLK13, KLK14, KLK15, KLK3, KLK4, KLK5, KLK6, KLK7, KLK8, KLK9, KLKB1, LGMN, LMLN, LOC100426497, LOC144333346, LOC695594, LOC698506, LOC702851, LOC706568, LOC709274, LOC712405, LOC719436, LOC720345, LOC722431,
LONP1, LONP2, LPA, LTA4H, MALT1, MASP1, MASP2, MBL2, MBTPS1, MBTPS2, MEP1A, MEP1B, METAP1, METAP1D, METAP2, MIPEP, MMEL1, MMP1, MMP10, MMP11, MMP12, MMP13, MMP14, MMP15, MMP16,
MMP17, MMP19, MMP2, MMP20, MMP21, MMP23, MMP24, MMP25, MMP26, MMP27, MMP28, MMP3, MMP7, MMP8, MMP9, MST1, NLN, OMA1, OVCH1, OVCH2, PAMR1, PARL, PCSK1, PCSK2, PCSK4,
PCSK5, PCSK6, PCSK7, PCSK9, PGPEP1, PHEX, PIGK, PITRM1, PLAT, PLAU, PM20D2, PMPCA, PMPCB, PRCP, PREP, PREPL, PRSS12, PRSS16, PRSS22, PRSS23, PRSS27, PRSS33, PRSS35, PRSS36, PRSS37,
PRSS41, PRSS47, PRSS50, PRSS53, PRSS55, PRSS56, PRSS58, PRSS8, PSMD8, RBP3, REN, SCPEP1, SCRN1, SCRN2, SCRN3, SENP1, SENP2, SENP3, SENP5, SENP6, SENP7, SENP8, SERINC2, SHH, SNRPA1,
SPCS3, SPG7, SPRTN, ST14, STX16, SVBP, TASP1, TBL1X, THOP1, TINAG, TINAGL1, TLL1, TLL2, TMEM63B, TMPRSS11A, TMPRSS11B, TMPRSS11D, TMPRSS11E, TMPRSS11F, TMPRSS12, TMPRSS13, TMPRSS15, TMPRSS2, TMPRSS3, TMPRSS4,
TMPRSS5, TMPRSS6, TMPRSS7, TMPRSS9, TPP2, TRABD2A, TRABD2B, TYSND1, UQCRC2, VASH1, VASH2, XPNPEP1, ZC3H13, ZMPSTE24

Genes annotated directly: involved in, IBA; IEA (96):
LOC722413, PROZ, FAP, ADAM21, LOC713573, GZMM, LOC114679594, RNPEPL1, PAPPA2, LOC719235, ADAM7, CTSE, LOC694646, ADAM20, LOC114674079, ADAMDEC1, A0A5F7ZDX7, XPNPEP3, LVRN, PRSS38, A0A5F7Z7S8, CPA4, CAPN9, A0A5F7ZSB2, CAPN10,
ADAMTS15, A0A1D5QP04, PRSS42, DDI1, HTRA4, TPSG1, LOC709999, LACTB, CELA1, CAPN14, ADAM12, CPA5, CPO, RNPEP, LOC100425930, ADAM1, LOC713632, CTRB2, IDE, CAPN13, TRHDE, ERAP2, ADAM30, ADAMTS6, HABP2,
LOC722427, LAP3, CPQ, ELANE, ADAMTS8, YME1L1, ADAM8, PGC, CELA3, PRSS1, ADAM29, LOC699599, ADAMTS12, CAPN15, CAPN8, ADAMTS2, PROC, ADAM33, PGA4, ADAMTS20, ADAM18, LNPEP, CPA2, PRSS2, ADAMTS17,
A0A5F7ZIX6, LOC106992406, ADAMTS19, TPP1, PRSS43, F7FL02, CPB1, ADAMTS5, ADAMTS9, ADAMTS4, A0A5F7Z9Q7, F7H7A1, PLG, PIP, PRSS54, NPEPL1, CASP3, LOC713144, ERMP1, LOC722432, PRSS21

Genes annotated directly: involved in, IBA (7):
- PCOLCE (procollagen C-endopeptidase enhancer)
- NRIP2 (nuclear receptor interacting protein 2)
- PRRG2 (proline rich and Gla domain 2)
- CNDP1 (carnosine dipeptidase 1)
- PRRG3 (proline rich and Gla domain 3)
- PRRG4 (proline rich and Gla domain 4)
- PAPPA (pappalysin 1)

Shown not to apply (1):
- CAPN6 : involved in, IBA

Further genes annotated to more specific terms (48):
ACTMAP, APOH, ATP23, ATP6AP2, BTRC, CSTL1, CUZD1, DAG1, F3, FGA, FGB, FGG, FXN, HJV, HM13, LOC106994601, MAFB, MYH9, MYRF, MYRFL, NCSTN, NLRP1, OGT, P4HB, PCSK1N,
PGK1, PIDD1, PISD, PLAUR, PRKCQ, PSEN1, PSEN2, PSENEN, RCE1, RET, RHBDD1, SDE2, SEC11C, SLC30A8, SPPL2A, SPPL2C, SPPL3, SRGN, STOML2, TGFB1, TRPM7, VSIR, YIPF5
